Left ventricular hypertrophy
Homo sapiens, Human Phenotype Ontology gene annotations

Enlargement or increased size of the heart left ventricle.

Identifier: HP:0001712
Synonyms: Heart left ventricle hypertrophy; Left ventricular wall hypertrophy
Parent terms: is a Abnormal left ventricle morphology; is a Ventricular hypertrophy
Child terms with annotated genes: Congenital hypertrophy of left ventricle (1)

Genes with this phenotype in their diseases (123):
- TRIM63 (tripartite motif containing 63): hypertrophic cardiomyopathy 31 (OMIM:621270, 1/1)
- NAXD (NAD(P)HX dehydratase): NAD(P)HX dehydratase deficiency (OMIM:618321, 1/6)
- PSEN1 (presenilin 1): dilated cardiomyopathy 1U (OMIM:613694, 2/3)
- LZTR1 (leucine zipper like post translational regulator 1): Noonan syndrome 10 (OMIM:616564, 1/12)
- ARL6 (ARF like GTPase 6): Bardet-Biedl syndrome 1 (OMIM:209900)
- FZR1 (fizzy and cell division cycle 20 related 1): developmental and epileptic encephalopathy 109 (OMIM:620145, 1/1)
- LDB3 (LIM domain binding 3): cardiomyopathy, dilated, 2l (OMIM:621237, 1/1); dilated cardiomyopathy 1C (OMIM:601493, 8/13)
- TPK1 (thiamin pyrophosphokinase 1): childhood encephalopathy due to thiamine pyrophosphokinase deficiency (OMIM:614458, 1/5)
- FHL1 (four and a half LIM domains 1): Uruguay faciocardiomusculoskeletal syndrome (OMIM:300280, 2/3)
- MYPN (myopalladin): dilated cardiomyopathy 1KK (OMIM:615248, 3/11)
- MT-TW (mitochondrially encoded tRNA tryptophan): MELAS syndrome (OMIM:540000)
- MT-ND1 (mitochondrially encoded NADH dehydrogenase 1): MELAS syndrome (OMIM:540000)
- MT-CO1 (mitochondrially encoded cytochrome c oxidase I): MELAS syndrome (OMIM:540000)
- CYP11B1 (cytochrome P450 family 11 subfamily B member 1): Familial hyperaldosteronism type I (ORPHA:403, occasional)
- MT-ND5 (mitochondrially encoded NADH dehydrogenase 5): MELAS syndrome (OMIM:540000)
- CHST3 (carbohydrate sulfotransferase 3): Larsen-like syndrome, B3GAT3 type (OMIM:245600)
- DBR1 (debranching RNA lariats 1): xerosis and growth failure with immune and pulmonary dysfunction syndrome (OMIM:620510, 1/4)
- NONO (non-POU domain containing octamer binding): Macrocephaly-intellectual disability-left ventricular non compaction syndrome (ORPHA:466791, occasional)
- MT-CO3 (mitochondrially encoded cytochrome c oxidase III): MELAS syndrome (OMIM:540000)
- POMT2 (protein O-mannosyltransferase 2): muscular dystrophy-dystroglycanopathy (congenital with impaired intellectual development), type B, 2 (OMIM:613156, occasional)
- PLN (phospholamban): hypertrophic cardiomyopathy 18 (OMIM:613874, 1/1)
- SDHAF1 (succinate dehydrogenase complex assembly factor 1): Isolated succinate-CoQ reductase deficiency (ORPHA:3208, frequent)
- ZNF462 (zinc finger protein 462): Weiss-Kruszka syndrome (OMIM:618619, 1/24)
- PIGA (phosphatidylinositol glycan anchor biosynthesis class A): multiple congenital anomalies-hypotonia-seizures syndrome 2 (OMIM:300868, 1/1)
- HADHB (hydroxyacyl-CoA dehydrogenase trifunctional multienzyme complex subunit beta): Mitochondrial trifunctional protein deficiency (ORPHA:746, frequent)
- TRMT10C (tRNA methyltransferase 10C, mitochondrial RNase P subunit): combined oxidative phosphorylation defect type 30 (OMIM:616974, 1/2)
- COX18 (cytochrome c oxidase assembly factor COX18): mitochondrial complex IV deficiency nuclear type 25 (OMIM:621487, 1/1)
- C1QBP (complement C1q binding protein): combined oxidative phosphorylation deficiency 33 (OMIM:617713, 2/4)
- PSEN2 (presenilin 2): dilated cardiomyopathy 1V (OMIM:613697, 2/18)
- GNPTAB (N-acetylglucosamine-1-phosphate transferase subunits alpha and beta): Mucolipidosis type II (ORPHA:576, occasional)
- WDR35 (WD repeat domain 35): cranioectodermal dysplasia 2 (OMIM:613610)
- BAG3 (BAG cochaperone 3): autosomal dominant distal hereditary motor neuronopathy 15 (OMIM:621094, 2/6)
- TTR (transthyretin): ATTRV122I amyloidosis (ORPHA:85451, occasional)
- SDHD (succinate dehydrogenase complex subunit D): Mitochondrial Complex II Deficiency Nuclear Type 3 (OMIM:619167, 1/1); Isolated succinate-CoQ reductase deficiency (ORPHA:3208, frequent)
- ATP6AP2 (ATPase H+ transporting accessory protein 2): X-linked intellectual disability, Hedera type (ORPHA:93952, occasional)
- COX16 (cytochrome c oxidase assembly factor COX16): mitochondrial complex IV deficiency, nuclear type 22 (OMIM:619355, 2/2)
- ARSK (arylsulfatase family member K): mucopolysaccharidosis, type 10 (OMIM:619698, 1/4)
- FLNC (filamin C): Muscle filaminopathy (ORPHA:171445, occasional)
- TNNT2 (troponin T2, cardiac type): dilated cardiomyopathy 1D (OMIM:601494, occasional)
- CACNA1D (calcium voltage-gated channel subunit alpha1 D): aldosterone-producing adenoma with seizures and neurological abnormalities (OMIM:615474, 1/2)
- GTPBP3 (GTP binding protein 3, mitochondrial): Combined oxidative phosphorylation defect type 23 (ORPHA:444013, occasional)
- RNU7-1 (RNA, U7 small nuclear 1): Aicardi-Goutieres syndrome 9 (OMIM:619487, 1/16)
- LOX (lysyl oxidase): aortic aneurysm, familial thoracic 10 (OMIM:617168, 1/10)
- MYH6 (myosin heavy chain 6): hypertrophic cardiomyopathy 14 (OMIM:613251, 1/1)
- ADAM17 (ADAM metallopeptidase domain 17): Neonatal erythroderma-autoinflammation-inflammatory bowel disease syndrome (ORPHA:294023, occasional)
- POLG (DNA polymerase gamma, catalytic subunit): Autosomal dominant progressive external ophthalmoplegia (ORPHA:254892, occasional)
- HCN4 (hyperpolarization activated cyclic nucleotide gated potassium channel 4): sick sinus syndrome 2, autosomal dominant (OMIM:163800, occasional)
- CILK1 (ciliogenesis associated kinase 1): Cranioectodermal dysplasia 6 (OMIM:621337, 2/2)
- DTNA (dystrobrevin alpha): left ventricular noncompaction 1 (OMIM:604169)
- POLG2 (DNA polymerase gamma 2, accessory subunit): Autosomal dominant progressive external ophthalmoplegia (ORPHA:254892, occasional)
- ALPK3 (alpha kinase 3): cardiomyopathy, familial hypertrophic 27 (OMIM:618052, 9/9)
- SMAD3 (SMAD family member 3): Aneurysm-osteoarthritis syndrome (ORPHA:284984, occasional); aneurysm-osteoarthritis syndrome (OMIM:613795, 7/34)
- SLC25A24 (solute carrier family 25 member 24): Fontaine progeroid syndrome (OMIM:612289)
- GLRX5 (glutaredoxin 5): Childhood-onset spasticity with hyperglycinemia (ORPHA:401866, very rare)
- COG1 (component of oligomeric golgi complex 1): COG1-congenital disorder of glycosylation (OMIM:611209, 1/1)
- HSD11B2 (hydroxysteroid 11-beta dehydrogenase 2): Apparent mineralocorticoid excess (ORPHA:320, occasional)
- TNNI3 (troponin I3, cardiac type): cardiomyopathy, familial restrictive, 1 (OMIM:115210, 6/9)
- MOGS (mannosyl-oligosaccharide glucosidase): MOGS-CDG (ORPHA:79330, occasional)
- COL1A2 (collagen type I alpha 2 chain): Cardiac-valvular Ehlers-Danlos syndrome (ORPHA:230851, occasional)
- INSR (insulin receptor): Donohue syndrome (OMIM:246200, 3/3)
- MT-TH (mitochondrially encoded tRNA histidine): MELAS syndrome (OMIM:540000)
- TTN (titin): Autosomal recessive centronuclear myopathy (ORPHA:169186, occasional)
- ESPN (espin): Usher syndrome, type 1M (OMIM:618632, 2/5)
- MT-TL2 (mitochondrially encoded tRNA leucine 2 (CUN)): MELAS syndrome (OMIM:540000)
- MTX2 (metaxin 2): mandibuloacral dysplasia progeroid syndrome (OMIM:619127, 3/7)
- POMT1 (protein O-mannosyltransferase 1): POMT1-related limb-girdle muscular dystrophy R11 (ORPHA:86812, occasional)
- ACTN2 (actinin alpha 2): dilated cardiomyopathy 1AA (OMIM:612158, occasional)
- MYOZ2 (myozenin 2): hypertrophic cardiomyopathy 16 (OMIM:613838)
- MT-TS2 (mitochondrially encoded tRNA serine 2 (AGU/C)): MELAS syndrome (OMIM:540000)
- SPEG (striated muscle enriched protein kinase): Autosomal recessive centronuclear myopathy (ORPHA:169186, occasional)
- ABCA1 (ATP binding cassette subfamily A member 1): Tangier disease (OMIM:205400); Tangier disease (ORPHA:31150, occasional)
- ACTC1 (actin alpha cardiac muscle 1): hypertrophic cardiomyopathy 11 (OMIM:612098, 3/14); dilated cardiomyopathy 1R (OMIM:613424, occasional)
- MEN1 (menin 1): Pituitary gigantism (ORPHA:99725, very frequent)
- LRPPRC (leucine rich pentatricopeptide repeat containing): congenital lactic acidosis, Saguenay-Lac-Saint-Jean type (OMIM:220111, 1/10)
- CCDC28B (coiled-coil domain containing 28B): Bardet-Biedl syndrome 1 (OMIM:209900)
- EPG5 (ectopic P-granules 5 autophagy tethering factor): Vici syndrome (OMIM:242840)
- SDHB (succinate dehydrogenase complex iron sulfur subunit B): Isolated succinate-CoQ reductase deficiency (ORPHA:3208, frequent)
- MT-CYB (mitochondrially encoded cytochrome b): MELAS syndrome (OMIM:540000)
- MT-TC (mitochondrially encoded tRNA cysteine): MELAS syndrome (OMIM:540000)
- B3GAT3 (beta-1,3-glucuronyltransferase 3): Larsen-like syndrome, B3GAT3 type (OMIM:245600)
- SGSM3 (small G protein signaling modulator 3): autosomal recessive intellectual developmental disorder 84 (OMIM:620401, 1/1)
- ZNF687 (zinc finger protein 687): Paget disease of bone 6 (OMIM:616833, occasional)
- MYL3 (myosin light chain 3): hypertrophic cardiomyopathy 8 (OMIM:608751, 3/3)
- MT-TQ (mitochondrially encoded tRNA glutamine): MELAS syndrome (OMIM:540000)
- SCN5A (sodium voltage-gated channel alpha subunit 5): familial atrial fibrillation 10 (OMIM:614022, 1/6)
- DMD (dystrophin): Symptomatic form of muscular dystrophy of Duchenne and Becker in female carriers (ORPHA:206546, occasional)
- FBXL4 (F-box and leucine rich repeat protein 4): mitochondrial DNA depletion syndrome 13 (OMIM:615471, 1/9)
- NEK8 (NIMA related kinase 8): polycystic kidney disease 8 (OMIM:620903, 2/2)
- SDHA (succinate dehydrogenase complex flavoprotein subunit A): Isolated succinate-CoQ reductase deficiency (ORPHA:3208, frequent)
- CYP11B2 (cytochrome P450 family 11 subfamily B member 2): Familial hyperaldosteronism type I (ORPHA:403, occasional)
- TWNK (twinkle mtDNA helicase): Autosomal dominant progressive external ophthalmoplegia (ORPHA:254892, occasional)
- NKX2-5 (NK2 homeobox 5): atrial septal defect 7 (OMIM:108900, 6/44)
- GAA (alpha glucosidase): Glycogen storage disease due to acid maltase deficiency, infantile onset (ORPHA:308552, very frequent)
- MT-ND6 (mitochondrially encoded NADH dehydrogenase 6): MELAS syndrome (OMIM:540000)
- NEXN (nexilin F-actin binding protein): hypertrophic cardiomyopathy 20 (OMIM:613876, 6/6)
- MT-TL1 (mitochondrially encoded tRNA leucine 1 (UUA/G)): MELAS syndrome (OMIM:540000)
- KCNJ5 (potassium inwardly rectifying channel subfamily J member 5): Familial hyperaldosteronism type III (ORPHA:251274, occasional)
- COQ9 (coenzyme Q9): encephalopathy-hypertrophic cardiomyopathy-renal tubular disease syndrome (OMIM:614654, 1/1)
- MT-TS1 (mitochondrially encoded tRNA serine 1 (UCN)): MELAS syndrome (OMIM:540000)
- MT-TV (mitochondrially encoded tRNA valine): MELAS syndrome (OMIM:540000)
- NDUFS2 (NADH:ubiquinone oxidoreductase core subunit S2): mitochondrial complex I deficiency, nuclear type 6 (OMIM:618228, 1/6)
- GYS1 (glycogen synthase 1): glycogen storage disease due to muscle and heart glycogen synthase deficiency (OMIM:611556); Glycogen storage disease due to muscle and heart glycogen synthase deficiency (ORPHA:137625, occasional)
- JPH2 (junctophilin 2): hypertrophic cardiomyopathy 17 (OMIM:613873, 3/3)
- AIP (AHR interacting HSP90 co-chaperone): growth hormone secreting pituitary adenoma 1 (OMIM:102200); Pituitary gigantism (ORPHA:99725, very frequent)
- TLL1 (tolloid like 1): Atrial septal defect, ostium primum type (ORPHA:99106, frequent)
- BBS1 (Bardet-Biedl syndrome 1): Bardet-Biedl syndrome 1 (OMIM:209900)
- SLC25A4 (solute carrier family 25 member 4): Autosomal dominant progressive external ophthalmoplegia (ORPHA:254892, occasional); mitochondrial DNA depletion syndrome 12B (cardiomyopathic type), autosomal recessive (OMIM:615418, 2/2)
- MT-TF (mitochondrially encoded tRNA phenylalanine): MELAS syndrome (OMIM:540000)
- JKAMP (JNK1/MAPK8 associated membrane protein): neurodevelopmental disorder with seizures and impaired intellectual and language development (OMIM:621533, 2/2)
- MT-TK (mitochondrially encoded tRNA lysine): MELAS syndrome (OMIM:540000)
- RRM2B (ribonucleotide reductase regulatory TP53 inducible subunit M2B): Autosomal dominant progressive external ophthalmoplegia (ORPHA:254892, occasional)
- MYL2 (myosin light chain 2): hypertrophic cardiomyopathy 10 (OMIM:608758, 13/16)
- COQ7 (coenzyme Q7, hydroxylase): primary coenzyme Q10 deficiency 8 (OMIM:616733)
- FKRP (fukutin related protein): muscular dystrophy-dystroglycanopathy (congenital with brain and eye anomalies), type A5 (OMIM:613153)
- TCAP (titin-cap): hypertrophic cardiomyopathy 25 (OMIM:607487, 2/2)
- GLA (galactosidase alpha): Fabry disease (ORPHA:324, occasional); Fabry disease (OMIM:301500, 180/754)
- RYR1 (ryanodine receptor 1): Autosomal recessive centronuclear myopathy (ORPHA:169186, occasional)
- MT-CO2 (mitochondrially encoded cytochrome c oxidase II): MELAS syndrome (OMIM:540000)
- SCO1 (synthesis of cytochrome C oxidase 1): mitochondrial complex IV deficiency, nuclear type 4 (OMIM:619048, 1/1)
- HADHA (hydroxyacyl-CoA dehydrogenase trifunctional multienzyme complex subunit alpha): Mitochondrial trifunctional protein deficiency (ORPHA:746, frequent)
- SVIL (supervillin): myofibrillar myopathy 10 (OMIM:619040, 2/4)
- BIN1 (bridging integrator 1): Autosomal recessive centronuclear myopathy (ORPHA:169186, occasional)
- RIT1 (Ras like without CAAX 1): Noonan syndrome 8 (OMIM:615355, 14/23)

Genes in whose patients this phenotype was looked for and not seen (1):
- NPPA (natriuretic peptide A): atrial fibrillation, familial, 6 (OMIM:612201, 0/11)

Further genes annotated to more specific terms (1):
ABCC9
